Pathway: serotonin signaling pathway
Species: Homo sapiens
Database: Rat Genome Database Pathway Ontology annotations
Description: Serotonin signaling exerts many roles, from regulation of appetite, mood and sleep to involvement in learning and memory and in muscle contraction. Serotonin signals via several receptors known as 5-hydroxytryptamine or 5-HT receptors. With one exception, 5-HT receptors are G protein-coupled receptors engaging distinct G protein signaling to elicit distinct, both inhibitory and excitatory responses.
Identifier: PW:0000854
Parent terms: is a neuron-to-neuron signaling pathway via the chemical synapse; is a amine and amino acid-derived hormone signaling pathway; is a chemical compound signaling pathway
Child terms with annotated genes: serotonin signaling pathway via receptors engaging G alphas protein family (11)
Evidence codes: ISO sequence orthology

Genes annotated directly (1):
- GPER1 (G protein-coupled estrogen receptor 1): ISO PMID:19095043

Further genes annotated to more specific terms (11):
ADCY2, CREB1, ESR1, GNAS, GNB1, GNG12, HTR4, HTR6, HTR7, PPP1CA, PRKACB
